Gene list: oculomotor nerve development
Species: Homo sapiens
Database: Harmonizome dataset GO Biological Process Annotations 2025
Description: The process whose specific outcome is the progression of the oculomotor nerve over time, from its formation to the mature structure. This motor nerve innervates all extraocular muscles except the superior oblique and the lateral rectus muscles. The superior division supplies the levator palpebrae superioris and superior rectus muscles. The inferior division supplies the medial rectus, inferior rectus and inferior oblique muscles. This nerve also innervates the striated muscles of the eyelid. Pupillary constriction and lens movement are mediated by this nerve for near vision. In the orbit the inferior division sends branches that enter the ciliary ganglion where they form functional contacts (synapses) with the ganglion cells. The ganglion cells send nerve fibers into the back of the eye where they travel to ultimately innervate the ciliary muscle and the constrictor pupillae muscle. (Gene Ontology, GO_0021557)
Link: http://amigo.geneontology.org/amigo/term/GO:0021557
Set type: biological process
Association: gene-biological process associations from curated gene annotations
Measurement: association by literature curation

Genes (1):
- ACKR3 (atypical chemokine receptor 3)
